Bacteroides fragilis: curated Gene Ontology annotations
Source: UniProt-GOA
Evidence codes: EXP inferred from experiment; IDA direct assay

antibiotic catabolic process (biological process, GO:0017001)
- ccrA (Metallo-beta-lactamase type 2): involved in, IDA PMID:2121094

symbiont-mediated disruption of host mucosa (biological process, GO:0141139)
- btfP (Fragilysin): involved in, EXP PMID:10994529; involved in, EXP PMID:11093933

periplasmic space (cellular component, GO:0042597)
- ccrA: located in, EXP PMID:2110145

3',3'-cyclic GMP-AMP synthase activity (molecular function, GO:0140701)
- cdnB (Cyclic GMP-AMP synthase): enables, EXP PMID:30787435

beta-lactamase activity (molecular function, GO:0008800)
- ccrA: enables, IDA PMID:9712862

fucokinase activity (molecular function, GO:0050201)
- fkp (L-fucokinase/L-fucose-1-P guanylyltransferase): enables, EXP PMID:30242642

fucose-1-phosphate guanylyltransferase activity (molecular function, GO:0047341)
- fkp: enables, EXP PMID:30242642

zinc ion binding (molecular function, GO:0008270)
- ccrA: enables, IDA PMID:9761816; enables, IDA PMID:8805566
